# increased body mass index

Organism: Mus musculus (genes given as human orthologs)
Source: Harmonizome dataset MPO Gene-Phenotype Associations
Set type: phenotype
Association: gene-phenotype associations from phenotyping studies of knockout mice
Measurement: association by various assays depending on phenotype

greater than normal average of a measure of weight for height (Mammalian Phenotype Ontology, MP_0006087)

Genes (12):
- ADORA2A (adenosine A2a receptor)
- BBS2 (Bardet-Biedl syndrome 2)
- BCAM (basal cell adhesion molecule (Lutheran blood group))
- GAA (alpha glucosidase)
- GCGR (glucagon receptor)
- GNAS (GNAS complex locus)
- IL1R1 (interleukin 1 receptor type 1)
- LTA (lymphotoxin alpha)
- PNPLA2 (patatin like domain 2, triacylglycerol lipase)
- PREP (prolyl endopeptidase)
- RB1 (RB transcriptional corepressor 1)
- TNF (tumor necrosis factor)

Link: http://www.informatics.jax.org/searches/Phat.cgi?id=MP:0006087
